# RNA Polymerase III Transcription Initiation From Type 3 Promoter

Organism: Rattus norvegicus
Source: Reactome, Enrichment Map gene sets
Note: members projected from human orthologs

Genes (24):
AC109542.1 Bdp1 Brf2 Crcp LOC120098305 Polr1c Polr2e Polr2f Polr3a Polr3b Polr3c Polr3d Polr3e Polr3f Polr3g Polr3gl Polr3h Polr3k Pou2f1 Snapc1 Snapc2 Snapc3 Snapc4 Tbp

Identifier: 10184153
